P granule organization
Macaca mulatta, Gene Ontology annotations

A process that is carried out at the cellular level which results in the assembly, arrangement of constituent parts, or disassembly of polar granules, cytoplasmic, non-membranous RNA/protein complex aggregates in the primordial germ cells of many higher eukaryotes.

Identifier: GO:0030719
Synonyms: polar granule organisation; polar granule organization and biogenesis
Parent terms: is a organelle organization; part of germ plasm assembly
Aspect: biological process
Evidence codes: IBA biological aspect of ancestor; IEA electronic annotation

Genes annotated directly (1):
- TDRD5 (tudor domain containing 5): involved in, IEA

Genes annotated directly: involved in, IBA (4):
- TDRD1 (tudor domain containing 1)
- TDRD6 (tudor domain containing 6)
- TDRD7 (tudor domain containing 7)
- TDRKH (tudor and KH domain containing)
